# positive regulation of dna replication

Organism: Homo sapiens
Source: Harmonizome dataset GO Biological Process Annotations 2015
Set type: biological process

Any process that activates or increases the frequency, rate or extent of DNA replication. (Gene Ontology, GO_0045740)

Genes (60):
- GLI1 (GLI family zinc finger 1)
- MAP2K4 (mitogen-activated protein kinase kinase 4)
- ATF1 (activating transcription factor 1)
- GLI2 (GLI family zinc finger 2)
- PDGFB (platelet derived growth factor subunit B)
- INO80 (INO80 complex ATPase subunit)
- JUN (Jun proto-oncogene, AP-1 transcription factor subunit)
- E2F8 (E2F transcription factor 8)
- HRAS (HRas proto-oncogene, GTPase)
- SHC1 (SHC adaptor protein 1)
- INS (insulin)
- PLA2G1B (phospholipase A2 group IB)
- CDC42 (cell division cycle 42)
- E2F7 (E2F transcription factor 7)
- IGF1 (insulin like growth factor 1)
- EREG (epiregulin)
- PARM1 (prostate androgen-regulated mucin-like protein 1)
- RAC1 (Rac family small GTPase 1)
- DNA2 (DNA replication helicase/nuclease 2)
- CDK1 (cyclin dependent kinase 1)
- STN1 (STN1 subunit of CST complex)
- EPO (erythropoietin)
- CALR (calreticulin)
- BMP5 (bone morphogenetic protein 5)
- BMP4 (bone morphogenetic protein 4)
- WRAP53 (WD repeat containing antisense to TP53)
- ATRX (ATRX chromatin remodeler)
- UCN (urocortin)
- IL6 (interleukin 6)
- INSR (insulin receptor)
- PDGFRA (platelet derived growth factor receptor alpha)
- GREM1 (gremlin 1, DAN family BMP antagonist)
- ACD (ACD shelterin complex subunit and telomerase recruitment factor)
- KLF4 (KLF transcription factor 4)
- TGFB3 (transforming growth factor beta 3)
- CACYBP (calcyclin binding protein)
- CDC7 (cell division cycle 7)
- TNFAIP1 (TNF alpha induced protein 1)
- TNKS2 (tankyrase 2)
- NPM2 (nucleophosmin/nucleoplasmin 2)
- GRHL2 (grainyhead like transcription factor 2)
- IGF1R (insulin like growth factor 1 receptor)
- PDGFC (platelet derived growth factor C)
- BMP6 (bone morphogenetic protein 6)
- IL3 (interleukin 3)
- CDK2 (cyclin dependent kinase 2)
- STOML2 (stomatin like 2)
- DBF4B (DBF4B-CDC7 kinase regulatory subunit)
- POT1 (protection of telomeres 1)
- FGF10 (fibroblast growth factor 10)
- CSF2 (colony stimulating factor 2)
- KITLG (KIT ligand)
- KCTD13 (potassium channel tetramerization domain containing 13)
- CTC1 (CST telomere replication complex component 1)
- AREG (amphiregulin)
- MAS1 (MAS1 proto-oncogene, G protein-coupled receptor)
- PDGFA (platelet derived growth factor subunit A)
- TNKS (tankyrase)
- WIZ (WIZ zinc finger)
- EGFR (epidermal growth factor receptor)

Link: http://amigo.geneontology.org/amigo/term/GO:0045740
